# Prostate Gland Microvascular Endothelial cell - Prostate Gland

Organism: Homo sapiens
Source: Enrichr library HuBMAP ASCTplusB augmented 2022
Set type: marker genes of a cell type
Resource: https://hubmapconsortium.github.io/ccf-asct-reporter/

Genes (103):
ACKR1, ACVRL1, APLNR, ARHGEF15, C1QA, C1QC, C1QTNF5, C2CD4B, C3AR1, C7, CCL14, CCL21, CCL4, CD300A, CD34, CD3E, CD48, CD53, CD69, CD93, CDH5, CLDN5, CLEC10A, CLEC14A, CLEC9A,
CLIC6, CMKLR1, CNN1, COL15A1, CPA3, CXCL9, CYTIP, DES, DPT, ECRG4, ECSCR, EDNRB, EMCN, ESAM, EXOC3L2, FCGR3A, FGL2, FGR, FHL5, FLT1, FMO2, GIMAP1, GIMAP4, GIMAP5, GIMAP7,
GIMAP8, GJA4, GPR4, HLA-DOA, ICAM2, IL33, IRAG1, ISLR, ITIH5, JAM2, JAML, JCHAIN, KDR, LCN6, LCP2, LYVE1, MEOX1, MMRN1, MPEG1, MS4A4A, MYCT1, MYH11, MYOCD, OLFM4, PECAM1,
PLVAP, PRELP, RAMP3, RASL12, RGS1, RHOJ, RNASE1, RNASE6, ROBO4, RP11-693N9.2, RSPO1, SAMSN1, SELE, SELP, SFRP2, SHISA6, SLA, SPARCL1, SRD5A2, SYNPO2, TIE1, TMEM132C, TMEM273, TNFRSF1B, TPSAB1,
TPSB2, WFDC1, ZNF385D
